negative regulation of transcription of nucleolar large rRNA by RNA polymerase I
Homo sapiens, Gene Ontology annotations

Any process that stops, prevents or reduces the frequency, rate or extent of transcription of nuclear large rRNA transcript mediated by RNA polymerase I.

Identifier: GO:1901837
Synonyms: down regulation of transcription of nuclear large rRNA transcript from RNA polymerase I promoter; down regulation of transcription of nuclear rRNA large Pol I transcript; down-regulation of transcription of nuclear large rRNA transcript from RNA polymerase I promoter; down-regulation of transcription of nuclear rRNA large Pol I transcript; downregulation of transcription of nuclear large rRNA transcript from RNA polymerase I promoter; downregulation of transcription of nuclear rRNA large Pol I transcript
Parent terms: is a negative regulation of transcription by RNA polymerase I; is a regulation of transcription of nucleolar large rRNA by RNA polymerase I
Regulates: negatively regulates nucleolar large rRNA transcription by RNA polymerase I
Aspect: biological process
Evidence codes: IBA biological aspect of ancestor; IDA direct assay; IEA electronic annotation; IGI genetic interaction; IMP mutant phenotype

Genes annotated directly (4):
- NOP53 (NOP53 ribosome biogenesis factor): involved in, IMP PMID:27729611
- MACROH2A2 (macroH2A.2 histone): involved in, IGI with UniProtKB:P0C0S8 PMID:24071584; IBA; IEA
- CREBBP (CREB binding lysine acetyltransferase): involved in, IDA PMID:24207024
- MACROH2A1 (macroH2A.1 histone): involved in, IGI with MACROH2A2 PMID:24071584; IMP PMID:24071584; IBA; IEA
